Organism: Homo sapiens
Source: Harmonizome dataset COMPARTMENTS Text-mining Protein Localization Evidence Scores 2025
Set type: cellular component
Association: protein-cellular component associations from automated text-mining of biomedical literature
Measurement: association by text-mining

Genes (118):
RAD51 POLK FAM120C TSNAX WDR7 CLPX POLH PNKD MMUT HEPH EXO5 DCD SSBP1 SMIM44 TJAP1 HSPD1 TM2D3 AGO4 REV3L GRPEL1 INSRR REV1 LGI1 PSG11 SERPINB6
HTRA1 TM2D2 CLPB LGI2 HSPE1 ALKBH1 TERB2 PPP1R2 GUCY2D LPA PDF MAJIN MED29 DCLRE1B TERB1 HAMP EFS PSG7 CCDC169-SOHLH2 TECRL SOHLH1 PSG2 AMT PSG8 LAGE3
TTR STX2 PPT1 EMC3 GCSH SALL2 CDK2AP1 HAT1 BAG4 NCOR2 XPC RELB RAD50 XPO1 TENT4A ADSL PLD3 MCIDAS SPI1 H1-3 GNPTAB LSM4 IPO8 OPRD1 RREB1
CLPP KDM5D PURA EIF6 ACD DEGS1 UGDH CTC1 WRAP53 NOP10 GGTLC3 CHD7 TERT GUK1 NHP2 LOC102724197 MYB SCAI DYNLT1 H3C7 H1-1 SERPINB3 SLX4 PCYT1A UBAC1
ISCU H1-2 DICER1 ADCY10 FOS GAD1 POLL DR1 NFS1 PABPN1 ARR3 CA3 SPINK1 AK1 ASNS FDX1 PLD2 ST8SIA2

Gene list: DNA polymerase V complex
Link: http://amigo.geneontology.org/amigo/term/GO:0009355
